Organism: Danio rerio
Source: Gene Ontology annotations
Aspect: biological process
Evidence codes: IBA biological aspect of ancestor; IEA electronic annotation; IMP mutant phenotype

Genes annotated directly (4):
- cps1 (carbamoyl-phosphate synthase 1, mitochondrial): acts upstream of or within, IMP PMID:23576614
- rhbg (Rh family B glycoprotein): acts upstream of or within, IMP PMID:23594610 | involved in, IBA; IEA
- rhcgb (Rh family C glycoprotein b): acts upstream of or within, IMP PMID:23594610 | involved in, IBA; IEA
- rhcgl1 (Rh family, C glycoprotein, like 1): involved in, IEA

GO term: ammonium homeostasis
Any biological process involved in the maintenance of an internal steady state of ammonium.
Identifier: GO:0097272
Synonyms: ammonia homeostasis
Parent terms: is a inorganic ion homeostasis
